Organism: Homo sapiens
Source: Enrichr library Azimuth 2023
Set type: marker genes of a cell type
Resource: https://azimuth.hubmapconsortium.org/

Genes (9):
- C6orf58 (chromosome 6 open reading frame 58)
- DMBT1 (deleted in malignant brain tumors 1)
- FAM3D (FAM3 metabolism regulating signaling molecule D)
- LPO (lactoperoxidase)
- NDRG2 (NDRG family member 2)
- PIGR (polymeric immunoglobulin receptor)
- PRB3 (proline rich protein BstNI subfamily 3)
- RP11-1143G9.4
- ZG16B (zymogen granule protein 16B)

Gene set: Lung V2 (HLCA)-ann Level 5-SMG Serous (Bronchial)
